Organism: Homo sapiens
Source: Harmonizome dataset Pathway Commons Protein-Protein Interactions
Set type: interacting protein
Association: protein-protein associations from low-throughput or high-throughput protein-protein interaction data
Measurement: association by data aggregation

Genes (117):
SAP30, RREB1, IDH2, CSNK2A1, CDK2AP1, SRRM2, IPO5, KPNA3, ARID4A, TXNDC5, BRMS1, MAX, KPNA6, HPCAL1, CTBP1, ZMYND8, EMSY, SUDS3, HMG20B, ACTL6A, PFDN5, CDK2AP2, CHD3, EHMT2, ZNF827,
WIZ, ZNF516, ADH5, DNTTIP1, MTA1, ZMYM3, ZNF687, HDAC2, TAF1, TESC, KDM5A, ING1, PHF12, CCNK, CHD4, IKZF2, PWWP2A, BRAP, PFDN6, SAP130, SIN3B, DTNB, ZNF217, RCOR2, EHMT1,
IKZF1, BCL11B, NARS1, RERE, VBP1, ZMYM2, APPL1, MIER2, ESD, MTA3, DNAJA1, KPNA1, RCOR1, WDR5, BRMS1L, MYC, RB1, HTT, BEND3, ADNP, ZNF521, GATAD2A, HDIP1, ZBTB2, TNRC18,
ING2, MBD2, BBX, GSE1, ELAVL1, UBC, SINHCAF, GATAD2B, SNRNP70, SIN3A, ARID4B, BCL11A, RBM7, KDM1A, MAGOHB, MIDEAS, RBBP7, TRMT61A, TBL1XR1, ARID5B, CDYL, MTA2, HDAC1, CSNK2B, PFDN2,
PHF21A, SAP30L, SMAD4, ACADM, HECW2, TRERF1, KPNA4, MBD3, ZNF512B, ZNF609, GTF2A1L, RCOR3, GATAD1, RBBP4, MIER3, ZNF592, MIER1

Gene list: HMG20A
high mobility group 20A.  (NCBI Entrez Gene Database, 10363)
Link: http://www.ncbi.nlm.nih.gov/gene/10363
